Organism: Mus musculus
Source: Gene Ontology annotations
Aspect: biological process
Evidence codes: IEA electronic annotation; IMP mutant phenotype; ISO sequence orthology

Genes annotated directly (5):
- Slc27a5 (solute carrier family 27 (fatty acid transporter), member 5): acts upstream of or within, IMP (occurs in hepatocyte) PMID:16618416
- Abcc1 (ATP-binding cassette, sub-family C member 1): involved in, ISO; IEA
- Slc2a1 (solute carrier family 2 (facilitated glucose transporter), member 1): involved in, IEA; ISO
- Slc27a1 (solute carrier family 27 (fatty acid transporter), member 1): involved in, IEA; ISO
- Cd36 (CD36 molecule): involved in, IMP PMID:38198890; IEA; ISO

GO term: long-chain fatty acid import across plasma membrane
The directed movement of a long-chain fatty acid from outside of a cell, across the plasma membrane and into the cytosol. A long-chain fatty acid has an aliphatic tail containing 13 to 22 carbons.
Identifier: GO:0015911
Synonyms: plasma membrane long-chain fatty acid transport
Parent terms: is a long-chain fatty acid import into cell; is a import across plasma membrane; is a fatty acid transmembrane transport
